Set: Spinocerebellar Tract Degeneration
Species: Homo sapiens
Database: Harmonizome dataset DisGeNET Gene-Disease Associations
Link: https://www.disgenet.org/browser/0/1/0/C1866751
Set type: disease
Association: gene-disease associations curated from genetic association studies
Measurement: genetic association by data aggregation from genome-wide association and other genetic association studies

Genes (15):
APOE, ATXN1, ATXN2, ATXN3, BEAN1, CACNA1A, CRH, FXN, GCLC, GJB1, PLP1, TDP1, TGFB1, TK2, TTBK2
